OCA2 (Saccharomyces cerevisiae): relations recorded in curated interaction databases

OCA2 interacts with AGO1 (BioGRID) [PMID 20404084]; CCR4 (BioGRID) [PMID 29158339]; CHC1 (IntAct) [PMID 11805837]; HAT1 (BioGRID) [PMID 20404084]; NAB2 (BioGRID) [PMID 19840948]; OCA5 (IntAct) [PMID 16429126]; SLF1 (BioGRID) [PMID 22271760]; SSA1 (IntAct) [PMID 19536198].